UNC79
Homo sapiens, Harmonizome dataset Pathway Commons Protein-Protein Interactions

unc-79 homolog (C. elegans).  (NCBI Entrez Gene Database, 57578)

Link: http://www.ncbi.nlm.nih.gov/gene/57578
Set type: interacting protein
Association: protein-protein associations from low-throughput or high-throughput protein-protein interaction data
Measurement: association by data aggregation

Genes (35):
ALB, APOA1, APOC1, CACNA2D2, CHMP4C, CKAP2, CLU, CTR9, FGA, FN1, GDF10, GTPBP3, IGHA1, IGLC1, KRT1, KRT10, KRT14, KRT9, MTREX, PARD3, PLG, PNMA1, PRSS3, QTRT2, SAE1,
SERPIND1, SERTAD3, SPEF2, TBC1D19, TF, TGM4, TIAM1, TTR, UBC, YWHAQ
